Organism: Homo sapiens
Source: Enrichr library SubCell BarCode
Set type: proteins located in a subcellular compartment
Resource: http://www.subcellbarcode.org/

Genes (1325):
TGFBR2 GK5 SNX25 TMT1B TBC1D20 KRT76 NRIP1 PCDHB12 APH1A FAF2 MRPL52 CLDN3 MILR1 LCK KRT3 ASIC1 TNFRSF1B ZFPL1 SLC44A1 HOXB9 CEACAM18 LHFPL2 TC2N PLLP MRPL23
MEGF8 SYVN1 MRPL53 IL17RA MMP7 MRPL40 CCN1 SQSTM1 LRP4 ADCY7 DYM CELSR1 SYTL4 MYADM EFNB1 PLXNA2 MPDU1 EDIL3 SNN NTN1 CSNK1G3 TTC31 IGFBP3 CNNM2 PMAIP1
MPZL2 SACM1L CERS2 AKAP19 MCIDAS C19orf25 KRT8 NCS1 KRT19 TMCC1 CD320 PLPP3 ULBP2 ANKLE2 C6orf120 AMACR MRPL32 RAB29 JAK1 MAN2A2 THEM6 IFNAR1 TAP2 SACK1A XXYLT1
RAB5B ADAM15 RDH14 GPRIN1 CD14 ZBTB18 SDC3 SPEG LIN7C MRPL19 ZDHHC8 LRIG2 LAMA3 CSF2RA ACOT8 TMPRSS13 ABCA2 GALNT5 RNF17 MARCHF9 DLG3 STIM1 POMT1 MANEA PAFAH2
MRPS7 ADPGK TM2D3 TTC13 ABHD5 KDELR1 TMEM238 DNAJC14 SPINK1 CERK KLHDC7A UBL3 CRACR2B ANKRD36 CACFD1 MOGS MGST2 BSCL2 MMP15 CDK5RAP3 ATF6 RBFA NR2C1 APLP2 HACD1
PCDH7 HSD17B12 TMEM185B SPNS2 MRPS18C BCL2L11 SCARB1 RABL3 CHMP6 MDFI PCDHGB1 GBA2 HLA-C USP43 NBAS MRPL2 ANO10 SRC SUSD6 RFT1 PKN3 GALNT18 VANGL1 DHDDS MRPL34
MR1 NAT14 CYP1B1 TGFB2 PLEKHG6 ARID3B ST7 VPS13B RAB33B TMEM237 RAB35 SPTBN4 CNOT11 RTN4 SERPINA1 BET1 B3GAT3 PCDHGB4 CYB5B RHBDD2 ERG28 IL15RA PPIB PCDHB11 ZNF565
SLC35D1 OSBPL11 TREX1 RAB5IF ABHD12 CEP120 NUMB TNFRSF18 MMD MAP3K13 MRPL10 SLC39A14 AP2B1 PLCD1 CTNS MLPH KRT84 LY6D MRPL49 CDC42BPA MRPL22 SPRED2 EPHB2 DNAJB12 SEC62
DST ORAI2 TMEM164 TNFRSF1A FAM171A2 PEX12 CEACAM6 DIPK1A PRAMEF10 LAT2 PATJ KIAA0825 CTNND1 ACBD4 RNF139 SELENOI TOB2 GORASP2 MRPS18A PEX10 NSMF CCDC167 CBARP ESYT3 LITAF
TPP1 ATP10A RAB3A SAMD8 KRT7 IL22RA1 DGAT1 TAPBPL GNA14 SCARF1 ANXA2R PEX16 ITPR1 WWP2 FYN TRIM13 INPP5K KRT15 SARAF NR2F6 ABHD3 SERPINE2 TSPAN1 CD82 SEL1L
SPNS1 ARSL TMEM18 UFL1 PTTG1IP ELMOD2 GNG10 DTX4 PITPNM2 MET KRT85 PET100 PRR11 ABCA7 SLC9D1 SLC23A2 CEP68 LYPD1 SYTL2 MAP1LC3C CST3 MRPL28 CNOT9 GALNT1 MRPL21
ELFN2 CKAP4 DHRSX ADGRE5 ICMT SPRING1 P4HTM DPY19L4 LCN2 ABCD4 DGKE PLPP2 OSBPL5 TNFSF13 RAC2 NOTCH2 ZW10 MRPL17 NUCB2 LMF1 PTRH2 LYSMD3 TMX1 PDZK1IP1 CDS2
MRPS10 RTN3 SMURF1 DNAJC22 CERS4 SEC61B TMEM41A MRPS28 MTDH KRAS SLC44A2 NSUN4 F10 PSAP CABLES2 DGCR2 TM4SF1 CRISPLD2 FAM234A SPCS2 TMED10 FMNL1 RNF145 TRAPPC10 CCL20
SECTM1 FARP2 TMEM67 CISD2 EDNRA CROT RNF5 PKMYT1 CNKSR3 ZNF552 ARMC5 TMPRSS4 PLD2 ERVMER34-1 FCGBP AGPAT2 CNTN1 PNKD GNAI1 FIBCD1 GTPBP2 HPSE DPYS SLITRK6 JAGN1
SRD5A3 FLOT2 RBM43 SLC71A1 TNC SMIM13 GPAA1 IL6ST ARSJ RAB21 TMEM50A SIDT1 SLC29A2 IL18R1 MYO5C GIMAP2 RAP2B CDC50A SLC25A17 UBE2J1 CEMIP2 ATRN HLA-DRB1 MRPL16 PDGFC
ERMP1 PHETA1 LAMC3 LTAP1 LYPD3 TMEM63B CSNK1G2 ITGAX ATP11C SIGMAR1 TMEM9B DAPK1 CABLES1 ALG3 CHIC1 TNFRSF14 VAMP1 SLC35B4 APP YIF1B SUCO IL23A F2R KIAA1549 ELOVL1
TMEM63C WHR1 AZGP1 BTRC SLC4A2 ITGA6 CST6 IFITM10 NUCB1 ENTREP3 CIMAP1B FZD3 TTLL9 PGAP1 ELAPOR1 BPIFB1 TNFRSF11A DPM1 ILDR1 FBXO17 KTN1 ZNF467 DHCR7 RAB8A TYK2
ITGA3 ERBB2 EMB RPL38 B3GNT7 NR2F2 FMNL3 STX11 HLA-DRA TMEM9 RUFY2 ALPP EVI2B TECR NPTXR CCSER1 PNPLA6 HRNR ATF6B RYK SACK1F CEP89 CD83 TMEM205 PSEN1
HACD3 RETSAT B4GALT2 DCBLD1 PEX2 NALF2 SLMAP APOC1 CRIM1 ADAM28 PTPRG AP2M1 TMTC4 THSD4 SHC1 ARSD GJB3 MRPS16 EMC2 ELOVL5 MARCHF7 IL17RC GPX8 MRPL54 SCAMP4
GPR137B CNST GRAMD1C ARHGAP39 DSC3 SLC52A2 TRPC6 BMP3 ARRDC2 SLC38A9 ZMYND10 TMED5 MRPL41 MARCKSL1 SLC29A3 HAPLN3 APOL6 DRC10 WFS1 LPAR1 PRNP ATP23 ALG2 BOK SEMA3A
ATP6AP2 NCAM2 TMT1A LRRC1 PAG1 TMEM79 RAP1B RAB24 KCNB2 TMEM120A SYTL5 RAB10 TMED1 BMPR1A GNAI2 SLC2A3 CERS6 DIRAS1 ARL6IP5 MAP4K4 PROS1 DEPDC1B TYSND1 SNX19 GOLGA1
RPUSD4 DISP1 TSPAN4 KRT18 OSMR NEU3 ADGRG1 RETREG3 EPB41L1 NCLN SLAMF7 TMEM53 IL27RA PHF21B PCDHA3 CD47 BTN3A3 ZNF180 MPPE1 ENTPD3 SPATA13 RAB22A NSDHL SLC9A1 STIM2
TMPRSS2 EFR3A AP2A1 TMED9 ADRB2 PMCH NHS RAB34 SLC16A4 LRFN1 ARL4C LRP5 DAD1 SLC60A1 TM2D2 CYBA FZD5 HERPUD2 CEP131 KRT71 RAP1A SLC4A11 COL4A1 ZDHHC4 LDAH
F2 MRM3 BTBD8 TMX4 GRAMD2B NETO1 RALB JKAMP GNAQ BTC VMA12 SMO SFT2D2 STC1 GJA1 LRP11 KIAA0040 SLC1A1 NUDT12 FRMD5 DHRS7B DNAJB2 WDR90 IER3 EXTL3
MRPL47 PSEN2 GPNMB G0S2 PREB ADGRF1 ERLIN2 MGAM DIPK1B DHRS3 TRAPPC14 IKBIP PLPP6 KDSR USP33 RNF170 MICAL2 CACHD1 PCDHB14 C11orf52 MTERF1 ALPL PPP1R15B ARRDC1 NHSL2
KCNK5 PNPLA2 ERLEC1 RAC3 SEC61G SCGB2A1 TPST2 ATP2B2 NINJ1 STX17 RHOB TMEM109 SLC67A1 LRIG3 TMTC2 TNFRSF25 GNAI3 SAV1 HSD17B11 SLC34A2 SLC44A5 NFE2L3 ADORA1 GALC THBD
TMBIM6 NME4 GTF3C3 PIGS CYB5D2 ICOSLG PCDHA4 TBC1D10B FBXL20 RPS27 HS6ST2 RAB5A TMED2 KRT73 SLCO5A1 RPL23 SGSM3 CAMLG RAB2B TMEM259 MRPL44 ESYT2 TSPAN14 CHP1 UHMK1
TRIQK MSMO1 KRT78 TMEM40 UBTD2 EMC3 ATL3 STK32A RAB7A ATP2A3 STING1 EBP GDPD3 CDCP1 SPCS3 RNF223 AP5Z1 ANO8 SLCO4A1 CLCN7 PEX11A KRT4 EMC1 PNPLA7 CNTNAP1
TOP3A DECR2 TMC6 PLXND1 GNB1 CADM4 PRRG4 ARHGAP26 DNAJC5 SLC35A3 HHLA2 PTGFRN IGSF9 RELL1 PLPP1 AP5S1 NFXL1 WDFY4 EFNB2 STEAP3 STK16 LRP6 PLXNB1 TMEM41B CNOT6L
RHBDD1 MANBAL POMT2 UBTD1 ADGRG6 PIMREG ABHD13 RXYLT1 TCF25 GLB1 SEC22A HRAS TLR2 TMEM38A ATP10D GNAS ELOVL7 ACVR1B TLCD3A ACSS3 CD58 GPR155 ACSL1 MRPL11 TRAM2
AQP3 SPESP1 CHRNA5 SCFD2 DPP4 ZNF780A LSG1 GM2A MICB MPZL1 MGRN1 ADCY3 AQP5 EPB41L5 GALNT12 VTCN1 FAM8A1 DOLK SLC16A5 SLC10A7 CEP295 DGAT2 PIGB CTDNEP1 MRPS30
TMX2 MACO1 ODR4 IGDCC4 TMC7 SACK1B NHERF2 GNG7 FLOT1 CD99 RHOBTB3 VCAN PGRMC2 TLL2 RHOD DEGS1 GNG12 UBAC2 RAB3B TMEM203 PARP2 TEX264 SDR16C5 SLC7A1 CDIP1
SERP1 CNTROB KCNQ3 NECTIN1 C12orf75 C3 IFI44 ICAM1 PGAP3 SLC7A6 CFH C3orf52 RHOA PITPNM1 ANO1 ZDHHC18 ENPP4 RAB20 DNAJC1 BTN2A1 ARID5A SLC22A3 ALG8 MOSPD2 STYK1
MTERF3 CLINT1 CLDN1 NIPAL2 MFSD2A PRSS21 KRT20 TFPI P4HA2 GLOD5 NUDT7 ANGEL1 SLCO1B3 RGPD3 SLC39A11 DESI2 VANGL2 REEP3 PON3 RPGRIP1L NRG1 TNFRSF6B MRPL24 HAS3 SLC30A1
TMEM50B MIA3 REEP4 MMP24 CHST12 SMIM15 PGAP6 RUBCN GRTP1 EMC4 CD40 ACBD5 CGREF1 DAG1 PTPN13 CDC50B MPRIP RNF19A PIGV NOMO3 NKD2 ZNF678 EVA1A QPCTL AMIGO2
FITM2 RGS20 BCAM EMC8 GET1 MDFIC CNOT1 ERP44 LARGE2 RNF24 KRT75 TSPAN15 CPVL ATP2B4 EWSR1 SUSD5 FZD7 RAB27A NF2 SPIRE1 TBC1D30 AOPEP HLA-A EXT2 GINM1
ST8SIA4 PCNX1 CTTNBP2 ATP6AP1 SMIM14 LSS RNF19B ARHGEF40 PROCR RAB3D IGF1R SLC66A2 ABCD3 TMEM45B GRSF1 SSR1 PCYOX1L ABHD4 APBB2 MCF2L BAIAP2 TMEM123 MCOLN2 NOS3 DHX30
SACK1H RNF121 VPS13D SPTLC1 SLC35B1 CDCA3 PEMT COQ5 MRPS31 MRPL15 LONP2 WDR31 MRPL38 PECR AUP1 TULP3 FSTL4 TMEM156 PTAFR TIMP2 RHOV IL1R2 NDUFB2 RAB9A TSPAN8
PCNT ANKRD46 SLC5A1 CMTM3 ATP6V0C ZIC2 SPATA7 CLDND1 PTGES PTRH1 SLC27A1 ATL1 FZD2 SOAT1 TCTN3 CCRL2 ITGAV PCNX3 NPDC1 COL4A2 PLCB4 BCL2L12 FRS2 SPRED1 APOD
IZUMO4 RNF26 RHOG B4GALT7 TTC17 TYW1 TRANK1 FASTK TTLL11 DTX2 PTPN2 B3GNT1 PLEKHM3 BAG2 HHAT RAC1 ULBP3 GNPTAB PEX3 HDAC11 POLRMT PALS1 TLL1 TSPAN9 PIGH
DSE TNFSF10 TMEM214 NRP1 ZNF322 TXNDC16 PDCD1LG2 CERS5 TMEM131 SIRPA LCLAT1 VEGFC NPHP4 UBE2G2 LARP4 S1PR2 TOP1MT MARCKS CEPT1 SLCO2A1 ERMAP ABCC3 ATP11A IL17RB MSANTD3
OGFOD3 ALDH3B1 CDK17 BPIFA1 TMCC3 RAB13 KLRG1 HLA-E CYB5R3 CD163L1 GUSB TSPAN13 REEP5 ADAM22 LPCAT2 CXCL16 ANKRD27 LRATD2 SLC1A4 PLEC TYRO3 PCSK9 MANEAL DLAT CLN3
TSPAN5 MRPL9 CHSY3 COQ7 ZDHHC3 PEX13 RHOQ MMGT1 TMEM43 HLA-F CEP19 C9 TMEM243 APMAP ABHD2 TOR1AIP2 IL1R1 NFE2L1 FUT8 SLC44A3 EMP2 PEX11G TMEM39A IFNGR1 LGALS9
FKRP MRPL33 PCDHGA10 CHPF B4GALNT3 RNF130 ZDHHC1 KCNQ5 SQLE P2RY2 DCUN1D3 SLC9B2 CYSTM1 ZDHHC6 AGPAT1 CDC6 PRXL2C CTSA ZBTB46 ECI2 CXCL8 CCNYL1 PCSK7 RUSF1 PORCN
SLC19A2 GAL TPGS1 STEAP1B NT5E JAK2 KRTCAP2 RRAS2 MEST RPUSD3 PTP4A3 B4GALT4 TMEM132A DHRS1 MRPL13 F2RL1 EMD PCSK6 RNFT1 DHRS13 GTF3C5 CNOT10 YES1 IL31RA TFB1M
DNAJB6 SGCB POMGNT2 NEK2 PTGS2 MRPL37 ACAA1 PTDSS1 SNAP23 AP5M1 TGFBR1 TGFBI BCL6 METTL9 RTN1 AGRN ZBTB45 OSBPL10 SLC43A1 BNIP2 MRPL45 MTCL1 FBXO34 SNX13 ABCD1
BPI PACSIN3 MTRFR SEMA7A TEX2 ARHGEF39 MRPL35 TNFRSF10D LY6E ANTXR2 ADAP2 PVR PDZD8 PIGM ENKD1 POR MRPL46 USP20 AGA TNFRSF10A OSBPL8 ATP13A1 APOC3 AP2S1 MRPL1
AURKAIP1 AAAS MRPS5 CNNM1 TBL2 IL7R SNX11 SDF4 CHST4 B2M ENG WNT9A DELE1 PLA2G4C ROR1 NOD1 TRUB2 HCAR1 RSPRY1 GOLGA7 CD59 GNG5 ALDH3A2 RRAS RNASEH1
ITPR3 SH3RF2 HOXB7 ITPRIP CCDC80 CAV2 GLIPR1 TNK2 C2CD2 GALNT7 ACAD11 EXTL2 TMEM230 BCAP29 TRIP11 SLC38A10 FADS2 PIGW DERL1 SELPLG GPR19 B3GALNT2 UBASH3B TSPAN11 CREG1
PEX1 HLA-B FLVCR2 MACF1 TBC1D31 PANX2 MARK4 DNAJC25 STON2 SLC2A1 CD55 MAJIN TMEM129 SLC39A13 FASTKD3 RASGEF1A DDR1 RAB2A PLCD3 DES ULBP1 BTN3A1 PKD2 ABCA1 IL1RAP
CLCN2 FKBP8 SLC9A2 NXPE2 PDHX GADD45GIP1 PRSS23 ALG12 DOLPP1 MRPL43 CD109 SCAP SHOC2 HMOX1 PAQR7 GATA6 MBOAT2 LMBR1 TMEM64 CRB3 PIGG MRPL4 TLCD2 ACHE LOXL2
MANSC1 CD99L2 MRPL57 MRPL39 ALG1 ARL15 CD9 TNFSF15 MRPS14 SNX14 CAVIN3 QSOX1 SLC20A1 LACTB DLG5 CERS1 MTCL2 CDKL5 CGRRF1 OFD1 CLDN7 AP3S2 ST14 FAABTP MRPL48
C2CD3 PAEP CTSF VWDE PLCH1 MARVELD1 GNA11 ARL1 ERBB3 PTPRF ANKRD33B RDH10 GTF3C6 SLC22A23 MIA2 COLGALT2 PBXIP1 MARCHF6 CHPT1 C2CD2L VPS13A MRPL27 KLHL8 CNEP1R1 ZNF710

Set: HCC827 Secretory Unclassified 30609389
